# Rhox13 (reproductive homeobox 13)

Organism: Mus musculus
Source: DoRothEA, low-confidence levels D and E
Confidence scale: A (highest, curated) to E (lowest, predicted from motifs or co-expression)

Confidence E, positive mode of regulation (431):
2900026A02Rik Abat Abcc1 Abhd17a Abi1 Acadvl Ace2 Acox3 Acsm2 Adamtsl5 Ager Akap6 Aldh4a1 Aloxe3 Ankrd13b Ap1g2 Apba2 Apc2 Apold1 Arhgap21 Arhgef10l Arhgef18 Arhgef40 Atat1 Atp10a
Atp13a2 Atp2b2 Atp5f1c Atp8b3 Avp AY761185 Bambi Bcl2l1 Bcl2l2 Blmh Bmal1 Borcs8 Bpifb1 Brca2 Brd2 Brpf3 Bsg Ca9 Cables1 Cacna1h Cacnb1 Capzb Casc3 Ccar2 Ccdc117
Ccin Ccl4 Ccl5 Cd2bp2 Cdhr5 Cdk8 Cebpz Cend1 Cetn1 Chlsn Ciao3 Ciita Cimip4 CK137956 Clcnka Clcnkb Clec4a2 Clec4a3 Clec4a4 Clec4b1 Clec4b2 Cluh Cntrob Col28a1 Col8a2
Cpne1 Creb3 Creld1 Crtap Cryba4 Csf2ra Cyp2r1 Cyp4f18 Cyria Daglb Daxx Dcaf10 Dcdc2b Dclre1c Dctn5 Ddx11 Ddx47 Defa17 Defa2 Defa20 Defa21 Defa22 Defa23 Defa24 Defa25
Defa26 Defa27 Defa28 Defa29 Defa3 Defa30 Defa31 Defa32 Defa33 Defa34 Defa35 Defa36 Defa37 Defa38 Defa39 Defa40 Defa41 Defa42 Defa43 Defa5 Dennd1c Dennd5b Dlg4 Dlgap1 Dmd
Dnaaf9 Dnase2a Dnm2 Dnmt3b Dnmt3c Dop1b Dpy19l3 E2f8 Ebf2 Eddm3b Eif2ak2 Eif2ak4 Eif3d Elavl3 Epc1 Epdr1 Epn2 Erbb2 Erg Esco2 Evc Fam107b Fam110d Fam174c Fam221a
Fblim1 Fbxl19 Fcho1 Ffar1 Fgr Flot2 Flt3 Foxg1 Frem1 Gabbr1 Gadd45b Gal3st1 Galnt14 Galnt15 Gas2 Gas2l1 Ggct Glyr1 Gnb1l Gorasp1 Gramd1a Grap2 Gstt2 Gtf2f1 Gucd1
H2-Ab1 H6pd Haus3 Hdhd5 Heatr5b Hectd1 Hes7 Hmg20b Hmgb1 Homez Hrh1 Hsd17b8 Hspa13 Hycc1 Il10rb Il11ra1 Il11ra2 Il17rc Inca1 Inpp5j Ipo4 Iqsec1 Itprid1 Jag1 Kazn
Kcns3 Kidins220 Kif17 Kif1b Kif3c Klhl29 Lama3 Lap3 Large1 Larp4b Lemd2 Lgals9 Lingo2 Lmbrd2 Lpar2 Lrpap1 Lrrc3b Lsm14a Lst1 Ly6g6d Ly86 Lzts1 Lzts3 Macf1 Map2k3
Mapre3 Med10 Mettl15 Mettl22 Mex3d Mib2 Mid1 Mief2 Mill1 Mill2 Misp Mknk2 Mlf2 Mllt6 Mmel1 Mob3b Morn2 Mrfap1 Mrm3 Mrps25 Mtfp1 Mtmr10 Myh8 Mylpf Myo15a
Myom3 Nbl1 Ncbp3 Ncor1 Ndufaf7 Necap1 Neurl4 Nf2 Nfatc2ip Nfe2l3 Nkain1 Nlrc3 Nlrp6 Nme4 Npr2 Nr0b2 Nrm Nrsn2 Nsd2 Nucb2 Nupr1 Or10a3 Or10a3b Or10a3m Or10a3n
Or10a48 Or10a49 Or11a4 Or6s1 Otog Paf1 Palm Pam16 Pax1 Pax9 Pbk Pdgfb Pdha1 Phlda2 Phyhip Pisd Pitpnm3 Pkp3 Pla2g2d Plbd1 Plekhg5 Poln Ppp1r1b Ppp1r3b Prmt8
Proser3 Prpf4b Prr14 Prss1 Prss2 Prss22 Prss3 Ptrhd1 Rab8a Rai14 Ralgapb Ranbp6 Rap1gap Rasal3 Raver1 Rbbp6 Rbm39 Retn Rgl2 Rhpn2 Rin2 Ring1 Rnf167 Rpn2 Rps6ka1
Rps6ka3 Rrp8 Rsph10b Rspo4 Rsu1 Rtcb Rxrb S100pbp Samd11 Samhd1 Sarm1 Sdf2l1 Sec14l2 Sergef Setd5 Sez6l2 Sgf29 Shbg Shfl Slc15a5 Slc17a3 Slc39a2 Slc39a7 Slc45a1 Slc49a3
Slc5a4a Slc9a1 Smarcb1 Snrpd3 Sntg2 Snurf Son Sox15 Sox6 Spag11b Spata31g1 Spef2 Spint2 Spmap2 Spred3 Ssu2 Stac Stpg1 Supt20 Supt5 Syne4 Synrg Tada2a Tefm Tekt1
Tektip1 Tesk1 Tgm2 Ticam1 Tlcd2 Tmem106b Tmem205 Tmem230 Tmem236 Tnfrsf18 Tox4 Tpo Traf4 Trap1 Trim3 Triobp Trmt1 Trmt9b Trp73 Trpv3 Try10 Try4 Try5 Ttc21a Ttll9
Tub Tubb2a Tulp1 Tusc1 Txnrd2 Ube2j2 Umod Unc13a Usf2 Ushbp1 Uty Vars2 Vmac Vps13d Wdr70 Whr1 Wipi2 Wrap53 Wt1 Xpc Ypel3 Zcchc7 Zfp219 Zfp384 Zfp558
Zfp593 Zfp668 Zkscan3 Zkscan4 Zmynd11 Zpbp2
